Gene group: Keratins, type I
Species: Homo sapiens
Database: HGNC gene groups
Description: Type I keratins (or Type I cytokeratins) are cytokeratins that constitute the Type I intermediate filaments (IFs) of the intracytoplasmatic cytoskeleton, which is present in all mammalian epithelial cells. Most of the type I keratins consist of acidic, low molecular weight proteins which in vivo are arranged in pairs of heterotypic Type I and Type II keratin chains, coexpressed during differentiation of simple and stratified epithelial tissues. References: PMID:16831889.
Identifier: HGNC group 608
Parent terms: subgroup of Keratins (KRT)

Members (33):
KRT10, KRT12, KRT13, KRT14, KRT15, KRT16, KRT17, KRT18, KRT19, KRT20, KRT223P, KRT224P, KRT23, KRT24, KRT25, KRT26, KRT27, KRT28, KRT31, KRT32, KRT33A, KRT33B, KRT34, KRT35, KRT36,
KRT37, KRT38, KRT39, KRT40, KRT41P, KRT42P, KRT43P, KRT9
